Set: GOCC_CILIARY_TRANSITION_ZONE
Species: Homo sapiens
Database: MSigDB 2026.2.Hs, GO cellular component
Description: ciliary transition zone
Exact source: GO:0035869

Members (84):
AHI1 ARL13B ARL3 B9D1 B9D2 BBS2 BBS4 BBS9 CC2D2A CC2D2B CCSAP CDKL1 CEP131 CEP290 CETN1 CETN2 CETN3 CFAP36 CFAP410 CFAP53 CIBAR1 CIBAR2 CPLANE1 CPLANE2 DYNC2LI1
EHD1 EHD3 FAM161A GNAT1 GRIN2B IFT122 IFT140 IFT20 IFT52 IFT54 IFT57 INTU IQCB1 KCTD10 KIAA1549 KIFAP3 LCA5 MACIR MAK MKS1 MYO7A NPHP1 NPHP4 PCDHB13 PCDHB15
PCM1 PDE6D RAB37 ROPN1L RP1 RP1L1 RPGR RPGRIP1 RPGRIP1L SEPTIN2 SPATA7 SPTBN5 TBCC TCTN1 TCTN2 TCTN3 TMEM107 TMEM17 TMEM216 TMEM231 TMEM237 TMEM67 TMEM80 TOPORS TSGA10IP
TTBK2 TTC8 TULP3 TZMP1 UNC119B USH1G USH2A WDR19 WHRN
